Organism: Mus musculus
Source: PANTHER Pathway, Enrichment Map gene sets
Note: members projected from human orthologs

Genes (5):
- Rara (retinoic acid receptor, alpha)
- Vdr (vitamin D (1,25-dihydroxyvitamin D3) receptor)
- Rxra (retinoid X receptor alpha)
- Gc (vitamin D binding protein)
- F13b (coagulation factor XIII, beta subunit)

Pathway: Vitamin D metabolism and pathway
Identifier: P04396
